Set: ZBTB10 human tf ARCHS4 coexpression
Species: Homo sapiens
Database: Enrichr library ARCHS4 TFs Coexp
Set type: genes whose expression correlates most with the named gene across public RNA-seq samples
Resource: http://amp.pharm.mssm.edu/archs4

Genes (299):
AASDHPPT, ACP3, ACVR2B, ADGRL3, AFDN, AGO3, AKAP9, AL365202.1, AMD1, ANKRD17, ANKRD36C, AP000769.1, APPL1, AR, ARFGEF1, ARFGEF3, ARHGAP5, ARID1B, ARID4B, ARL17A, ARL5B, ARL6IP1, ARRDC3, ASH1L, ASPM,
ASTN2, ATRX, BAZ2B, BCLAF1, BDP1, BIRC6, BLOC1S6, BMS1P1, BPTF, BRAF, BRWD1, BTBD7, CCDC14, CCDC88A, CCNG2, CCNT1, CCNT2, CCSAP, CD79B, CDK19, CENPE, CEP170, CEP350, CEP44, CEP95,
CHD1, CHD2, CHD6, CLDN16, CLK1, CNOT2, COBLL1, CPLANE1, CUL3, DCAF16, DDX6, DENND4A, DENND5B, DHX36, DICER1, DIPK2A, DMXL1, DNAH14, DNAJB14, DNAJC10, DNTT, DOP1A, DPY19L3, DPYSL2, DUSP10,
DYNAP, DYRK1A, DZIP1, EIF4EP1, EPC1, EPO, FBXO25, FER, FMR1, FOXA1, FRS2, FRYL, FUBP1, FZD3, G2E3, GNRHR, GOLGA4, GOLGB1, GPATCH2L, GRHL2, HAPSTR1, HECTD4, HELB, HELZ, HNRNPA1P18,
HNRNPDL, HOMER2, HSP90AA1, ID4, IFRD1, IGF1R, IGHV5-78, ING1, INO80D, INTS6, INTU, IREB2, JMJD1C, JMY, JUN, JUND, KANSL1, KAT6A, KIAA1549, KLHL15, KLHL24, KLK2, KMT2A, KMT2C, LCOR,
LPP, LRP2BP, LRP6, MAML3, MAPK6, MAPKAPK5, MARCKS, MDM4, MED13, MED13L, MGA, MIB1, MIDEAS, MIPOL1, MKLN1, MLLT10, MMS22L, MORC4, MRPL40P1, MSH6, MSI2, MTF2, MYEF2, MYO9A, NAF1,
NCOA2, NEDD4L, NFRKB, NIFKP8, NIPBL, NKX3-1, NSD3, NSUN6, NUFIP2, OGA, PANK3, PARGP1, PAXBP1, PBRM1, PBX1, PCF11, PFN1P2, PGAP1, PHF3, PHF6, PHIP, PIK3C2A, PIKFYVE, PLEKHA5, POGZ,
POU2F1, PPEF1, PPM1E, PPP1R15B, PPP2R3A, PPP4R2, PRDM2, PTCHD3, PUM2, RALGAPA1, RANBP2, RAP2A, RB1CC1, RBBP4, RBBP6, RBM12B, RBM39, REL, REV3L, RGPD5, RGPD6, RGS13, RGS17P1, RICTOR, RIF1,
RIMKLB, RLF, RLIM, RNMT, RP11-1023L17.1, RP11-124L9.2, RP11-437B10.1, RP11-605P22.1, RP3-403A15.5, RPAP2, RPL35AP26, RSF1, RSRC2, SCAF8, SCAPER, SESN3, SETBP1, SETD2, SETD5, SFPQ, SFT2D2, SHPRH, SIM2, SMAD2, SMARCAD1,
SMG1, SMG1P1, SMG1P2, SMG1P4, SNIP1, SNX13, SON, SPIC, SREK1, SRSF10, SRSF3, STMN1, STRBP, SYDE2, SYNE2, TAOK1, TBL1XR1, TCF4, TFAP2C, TGFBR1, TMED8, TMPRSS2, TNKS, TNRC6B, TOP2B,
TP53BP2, TRGV9, TRIB1, TRIM33, TRPM7, TRPM8, TSC22D2, TUT4, UBN2, UBR5, UBXN7, USP22, USP34, VPS13A, VPS13B, WDFY3, WEE1, ZBTB21, ZBTB37, ZDBF2, ZDHHC17, ZEB2, ZFAND2A, ZFX, ZKSCAN2,
ZMYM4, ZNF207, ZNF24, ZNF264, ZNF280D, ZNF292, ZNF326, ZNF331, ZNF37A, ZNF37BP, ZNF417, ZNF451, ZNF462, ZNF518B, ZNF532, ZNF587, ZNF608, ZNF615, ZNF621, ZNF704, ZNF736, ZNF814, ZNF844, ZSWIM6
